# NCI-H196

Organism: Homo sapiens
Source: Harmonizome dataset COSMIC Cell Line Gene CNV Profiles
Set type: cell line
Association: gene-cell line associations by copy number variation of gene across cell lines
Measurement: copy number variation by microarray

Small cell lung cancer cell line. (BRENDA Tissue and Enzyme Source Ontology, BTO_0003027)

High copy number (186):
CCDC7, ITGB1, NRP1, THNSL1, ARMC3, PIP4K2A, GPR158-AS1, PRTFDC1, ARHGAP21, GPR158, MSRB2, ENKUR, PTF1A, C10orf67, LINC00838, OTUD1, CACNA1C-AS4, LINC00942, WNT5B, MIR3649, FBXL14, DCP1B, LINC00940, ADIPOR2, CACNA1C,
CACNA2D4, LRTM2, SRD5A1, NSUN2, IRX4, IRX2, UBE2QL1, IRX2-DT, MRPL36, MIR4277, MIR4454, NDUFS6, LINC02145, MED10, SLC6A3, IRX1, ADAMTS16, CFAP90, LPCAT1, SDHAP3, LOC728613, DAP, MTRR, FASTKD3, ATPSCKMT,
MARCHF6, CMBL, CCT5, ANKRD33B, ROPN1L, ROPN1L-AS1, LOC729506, C5orf22, TARS1, MIR4458, BASP1-AS1, DROSHA, MIR4636, LOC100506548, TTC33, ZNF622, PRKAA1, SNORD72, CARD6, BASP1, RETREG1, SUB1, LOC340113, SNORD123, TAS2R1,
SEMA5A, RPL37, RXFP3, MARCHF11, NPR3, LOC401177, PLCXD3, MYO10, SLC45A2, C1QTNF3, AMACR, MROH2B, C7, PTGER4, ANKH, OTULINL, EGFLAM, LOC100130744, DAB2, NUP155, GDNF-AS1, FYB1, GDNF, IL7R, EGFLAM-AS2,
EGFLAM-AS4, MIR4637, WDR70, LIFR, SLC1A3, DNAH5, C6, RICTOR, MIR3650, SPEF2, CPLANE1, C9, FBXO4, TRIO, CAPSL, RIMOC1, LOC153684, LOC100506639, LOC100132356, LOC648987, LOC646719, ANXA2R, GHR, OSMR, ZBTB35,
CCL28, NIPBL, OXCT1, HMGCS1, LMBRD2, UGT3A2, PAIP1, FBXL7, SELENOP, TMEM267, C5orf34, UGT3A1, CCDC152, SKP2, RANBP3L, MRPS30, MIR580, PRLR, BRIX1, HCN1, DNAJC21, TTC23L, RAI14, AGXT2, FGF10,
RAD1, NNT, LOC340107, KIAA1217, MIR603, PARD3, LINC00221, ERC1, TENT4A, MIR4278, LOC442132, ADCY2, MTMR12, MIR4279, ZFR, ADAMTS12, LOC285692, PDZD2, GOLPH3, SNORA40, CTNND2, LSP1P3, CDH6, PRDM9, CDH10,
CDH9, PMCHL1, GUSBP1, CDH12, CDH18, IGHG1, IGHE, IGHD, ADAM6, FAM30A, LINC00226

Low copy number (25):
- SFTPA1 (surfactant protein A1)
- RHD (Rh blood group D antigen)
- CHODL (chondrolectin)
- TMPRSS15 (transmembrane serine protease 15)
- SAMSN1 (SAM domain, SH3 domain and nuclear localization signals 1)
- USP25 (ubiquitin specific peptidase 25)
- HSPA13 (heat shock protein family A (Hsp70) member 13)
- MIR99A (microRNA 99a)
- ABCC13 (ATP binding cassette subfamily C member 13 (pseudogene))
- C21orf91 (chromosome 21 open reading frame 91)
- ANKRD20A11P (ankyrin repeat domain 20 family member A11, pseudogene)
- MIRLET7C (microRNA let-7c)
- BTG3 (BTG anti-proliferation factor 3)
- C21orf91-OT1 (C21orf91 overlapping transcript 1)
- POTED (POTE ankyrin domain family member D)
- LINC03147 (long independently transcribed non-coding RNA 3147)
- MIR125B2 (microRNA 125b-2)
- RBM11 (RNA binding motif protein 11)
- LOC388813
- SAMSN1-AS1 (SAMSN1 antisense RNA 1)
- CXADR (CXADR cell adhesion molecule)
- LINC01549 (long independently transcribed non-coding RNA 1549)
- LIPI (lipase I)
- NRIP1 (nuclear receptor interacting protein 1)
- SNORD74 (small nucleolar RNA, C/D box 74)
